# molecular layer corpus cerebelli

Organism: Danio rerio
Source: ZFIN single-gene phenotypes, by affected structure or process
Aspect: zebrafish anatomy

Portion of tissue which is the outermost layer of the corpus cerebelli and consists largely of axons and dendrites. Other cell types such as stellate and basket neurons are also found in the molecular layer.

Genes whose perturbation gives this phenotype (4):
- arl13b (ARF like GTPase 13B): (parallel fiber disorganized) arl13b<hi459Tg/hi459Tg>; nl1Tg ZDB-PUB-200820-2; (parallel fiber disorganized) nl1Tg + MO1-arl13b ZDB-PUB-200820-2
- chmp1a (charged multivesicular body protein 1A): (decreased size) WT + MO1-chmp1a ZDB-PUB-121012-1
- reln (reelin): (absent) reln<nub23/nub23> (AB) ZDB-PUB-190724-9
- col4a6 (collagen, type IV, alpha 6): (malformed) col4a6<rk18/rk18> ZDB-PUB-090422-9

Identifier: ZFA:0000394
Parent terms: is a anatomical entity; is a portion of tissue; part of corpus cerebelli
Child terms with annotated genes: parallel fiber (1)
